schwannomatosis
Homo sapiens, Alliance of Genome Resources disease annotations

A RASopathy characterized by the development of schwannomas or hybrid nerve sheath tumors.

Identifier: DOID:3204
Synonyms: congenital cutaneous neurilemmomatosis; neurilemmomatosis; neurinomatosis; SWN
Parent terms: is a RASopathy; is a neurilemmoma; is a neurofibromatosis
Child terms with annotated genes: schwannomatosis 1 (1); schwannomatosis 2 (1); vestibular schwannomatosis (3)
Evidence codes: IAGP association of genotype and phenotype; IEA electronic annotation

Associated genes (3):
- COQ6 (coenzyme Q6, monooxygenase): implicated via orthology, IEA based on COQ6 (Sce)
- LZTR1 (leucine zipper like post translational regulator 1): implicated, IAGP PMID:29409008; IAGP PMID:28365909; IAGP PMID:25480913
- SMARCB1 (SWI/SNF related BAF chromatin remodeling complex subunit B1): implicated, IAGP PMID:29409008; IAGP PMID:28365909; IAGP PMID:22038540

Further genes annotated to more specific terms (2):
NF2 VEGFA
